Organism: Candida albicans SC5314
Source: Candida Genome Database phenotype annotations

Genes whose perturbation gives this phenotype (2):
- FDH3 (bifunctional alcohol dehydrogenase/S-(hydroxymethyl)glutathione dehydrogenase): null, homozygous diploid, classical genetics PMID:26039593
- WSS1: null, homozygous diploid, classical genetics PMID:37080389; null, homozygous diploid, classical genetics PMID:32302440; reduction of function, homozygous diploid, classical genetics, phenocopies null mutant PMID:37080389

Phenotype: resistance to chemicals: decreased (formaldehyde)
Parent terms: is a resistance to chemicals: decreased
